Organism: Dictyostelium discoideum
Source: Gene Ontology annotations
Aspect: biological process
Evidence codes: IBA biological aspect of ancestor; IMP mutant phenotype

Genes annotated directly (2):
- cbpB (calcium-binding protein): involved in, IBA
- napA (component of SCAR regulatory complex): acts upstream of or within, IMP PMID:28889942

GO term: ruffle assembly
The aggregation, arrangement and bonding together of a set of components to form a ruffle, a projection at the leading edge of a crawling cell; the protrusions are supported by a microfilament meshwork. The formation of ruffles (also called membrane ruffling) is thought to be controlled by a group of enzymes known as Rho GTPases, specifically RhoA, Rac1 and cdc42.
Identifier: GO:0097178
Synonyms: membrane ruffle formation; membrane ruffling
Parent terms: is a ruffle organization; is a plasma membrane bounded cell projection assembly
